Gene set: CAB39
Species: Homo sapiens
Database: Enrichr library BioPlex 2017
Set type: proteins that physically interact with the named protein or belong to its complex
Resource: http://bioplex.hms.harvard.edu/

Genes (10):
GTF2E2, CAB39L, STRADB, C5orf24, STK25, FGB, AHCYL2, STK11, PIP4K2A, CYP1A1
